GOBP_CHOLINE_METABOLIC_PROCESS
Homo sapiens, MSigDB 2026.2.Hs, GO biological process

choline metabolic process

Exact source: GO:0019695

Members (9):
CHDH, DMGDH, SLC44A1, SLC44A2, ALPL, SLC22A4, BCHE, ENPP6, ALDH7A1
